# LIMK2 (LIM domain kinase 2)

Organism: Homo sapiens
Source: KEA3, STRING.bind library
Content: physical partners from STRING

Interacting proteins (45):
- UBE2E2 (ubiquitin conjugating enzyme E2 E2)
- UBE2N (ubiquitin conjugating enzyme E2 N)
- MIB1 (MIB E3 ubiquitin protein ligase 1)
- HSP90AB1 (heat shock protein 90 alpha family class B member 1)
- CASK (calcium/calmodulin dependent serine protein kinase)
- UBE2E1 (ubiquitin conjugating enzyme E2 E1)
- TRAF4 (TNF receptor associated factor 4)
- MIB2 (MIB E3 ubiquitin protein ligase 2)
- PDZD2 (PDZ domain containing 2)
- BMPR2 (bone morphogenetic protein receptor type 2)
- TRAF7 (TNF receptor associated factor 7)
- TRAP1 (TNF receptor associated protein 1)
- ROCK1 (Rho associated coiled-coil containing protein kinase 1)
- DLG5 (discs large MAGUK scaffold protein 5)
- IGDCC3 (immunoglobulin superfamily DCC subclass member 3)
- TRAF1 (TNF receptor associated factor 1)
- A1BG-AS1 (A1BG antisense RNA 1)
- RNF151 (ring finger protein 151)
- BIRC6 (baculoviral IAP repeat containing 6)
- TRAF3 (TNF receptor associated factor 3)
- NF1 (neurofibromin 1)
- LIMK1 (LIM domain kinase 1)
- PELI3 (pellino E3 ubiquitin protein ligase family member 3)
- PELI1 (pellino E3 ubiquitin protein ligase 1)
- GRID2IP (Grid2 interacting protein)
- UBE2D2 (ubiquitin conjugating enzyme E2 D2)
- NGF (nerve growth factor)
- PELI2 (pellino E3 ubiquitin protein ligase family member 2)
- UBE2D4 (ubiquitin conjugating enzyme E2 D4)
- SGK3 (serum/glucocorticoid regulated kinase family member 3)
- UBE2T (ubiquitin conjugating enzyme E2 T)
- TRAF6 (TNF receptor associated factor 6)
- TRAF2 (TNF receptor associated factor 2)
- LNX1 (ligand of numb-protein X 1)
- MAGI3 (membrane associated guanylate kinase, WW and PDZ domain containing 3)
- UBE2D3 (ubiquitin conjugating enzyme E2 D3)
- RNF41 (ring finger protein 41)
- PATJ (PATJ crumbs cell polarity complex component)
- TRAF5 (TNF receptor associated factor 5)
- REL (REL proto-oncogene, NF-kB subunit)
- PDZRN4 (PDZ domain containing ring finger 4)
- UBE2E3 (ubiquitin conjugating enzyme E2 E3)
- PDZRN3 (PDZ domain containing ring finger 3)
- HSP90AA1 (heat shock protein 90 alpha family class A member 1)
- UBE2D1 (ubiquitin conjugating enzyme E2 D1)
